Organism: Homo sapiens
Source: ChEA3, ARCHS4 co-expression library
Content: the 300 genes whose expression follows the factor's most closely across public RNA-seq samples

Co-expressed genes (300):
OR52B1P, HNRNPF, EEF1G, MCM3, HNRNPK, NFE2, MACROH2A1, HNRNPC, ELOCP4, KRTAP5-14P, TRIM60P10Y, NMTRS-TGA3-1, IGHD1-1, IGHD1-14, IGHD1-20, IGHD1-26, IGHD1-7, IGHD1OR15-1A, IGHD1OR15-1B, IGHD2-21, IGHD4-11, IGHD4-17, IGHD4-23, IGHD4-4, IGHD4OR15-4A,
IGHD4OR15-4B, IGHD5-12, IGHD5-18, IGHD5-24, IGHD5-5, IGHD5OR15-5A, IGHD5OR15-5B, IGHD6-13, IGHD6-19, IGHD6-25, IGHD6-6, IGHD7-27, IGHVIII-22-2, TRBD1, TRDD1, TRDD2, TRDD3, MAT2A, IGHD3OR15-3A, IGHD3OR15-3B, TSPY21P, ELOCP13, MTND3P3, TSPY16P, YWHAEP2,
MCM5, IGHD2OR15-2A, IGHD2OR15-2B, ELOCP9, CCT7, PTPN6, CDY8P, RPL18A, MSH2, SPINK2, GDI2, FAM30C, MTND3P20, TALDO1, SEPTIN10P1, FAM30B, SELL, PRMT5, LCP1, FRAT2, PCNA, MFNG, CEACAM4, XRCC6, NRROS,
ELOCP10, ELOCP34, S1PR4, ICAM3, KLHDC3, FARSA, BTK, IGKV2D-36, INTS5, CBFA2T3, PRSS57, DOK3, HNRNPA1, MAPKAPK3, LAPTM5, SRSF1, CAPRIN1, TACC3, DDX28, HAUS4, NHLRC1, IRF5, SASH3, PGAM1, NCF4,
NONO, RPL29, TIPE2, USP9YP24, CRIPTOP1, TTC7B, MTCO2P17, PTGES3, DOK1, AK2, BRK1P2, RCSD1, UNG, CCT8, IGHVII-67-1, CORO1A, CCT4, IKZF1, NUP62, RAC2, RPS3, DARS1, WRAP53, S100Z, CAT,
WDR46, FANCF, UBE2V1P7, EIF3D, TUBB, ELOCP17, FPGS, RPS6KA1, RPP40, WDR18, RPL3, HDHD5, MCM7, SMARCB1, BST2, SPATS2L, EEF1A1, HMGN4, DHX9, RBMY2UP, SLC25A6, PARVG, SNRPB, THOC6, HHEX,
ASS1P12, LGALS9, CHTF8, CCDC71, RAB35, RBM12, ARHGAP30, DOCK2, CCT2, SPIRE2, MARVELD3, FAM91A3P, CDC45, APEX1, PGD, LIMD2, GNA15, IMPDH2, CFL1, PHLDB1, LIPH, KLHL11, RPLP0, FAM117A, FLOT2,
RBM14, G3BP1, TRMT2A, DPH2, BTF3, GEMIN5, CDCA7, FGD3, QARS, CACNA1A, ATP5F1B, LBR, MCM6, SNRNP40, ABCC9, NUDCD1, SRCIN1, NFIC, MBOAT7, RGS19, FAM221A, RFX5, ABHD17AP7, MGAT2, POLD1,
SMG8, CSK, SYK, DAXX, RILPL1, LTA4H, UBE2L6, ATP9A, CCDC22, VDAC2P2, ZNF574, RBM22P2, RBBP7, CHMP7, TLCD2, HMGN1, UNC13D, NUP153, GMIP, TARDBP, CNPY3, EIF3L, TNPO3, LAT2, ABCA9,
CNTRL, CDCA4, H3-3A, CMTR1, SHOX, TPGS2, HCLS1, SPN, YTHDF2, CD74, IGLL1, TAF7, DCAF15, CACNA1D, LMNB1, CDCA7L, MPV17L, M6PR, USP10, GIMAP6, P2RY8, UTP18, CNKSR3, NUP210, SHKBP1,
TRAFD1, NPM3, RPN1, ZSWIM3, SF3A3, PLEKHO2, EPN1, NRAS, ELOCP11, ELOCP16, TRIM72, SRP9, STAT5A, PCDHB1, P2RX1, EGLN2, MCF2L2, BAK1, NCOA5, FAM78A, KIR3DX1, PIH1D1, HASPIN, ACTR2, TYRO3,
TRMT9B, RPL18, GIMAP1-GIMAP5, DNAJC9, SLC25A16, RAN, IGLV5-52, CPNE1, HNRNPA1P54, RPL8, GRK2, RMI2, EMP2, TSN, FRRS1L, RPL10A, TOR2A, COBL, OBI1, ASMTL, ENO1, CHTOP, LSP1, SIRT6, NCKAP1L

Transcription factor: ZKSCAN4 (zinc finger with KRAB and SCAN domains 4)
